spermatogenic failure 78
Rattus norvegicus, Alliance of Genome Resources disease annotations

A spermatogenic failure characterized by sperm with abnormal acrosome structure due to a manchette assembly defect that has material basis in homozygous mutation in the IQCN gene on chromosome 19p13.11.

Identifier: DOID:0070577
Synonyms: SPGF78
Parent terms: is a autosomal recessive disease; is a spermatogenic failure
Evidence codes: IEA electronic annotation

Associated genes (1):
- Iqcn (IQ motif containing N): implicated via orthology, IEA based on IQCN (Hsa)
